7-METHOXY-BAPTIGENIN
Homo sapiens, DGIdb

Targets (5):
- RAB9A (RAB9A, member RAS oncogene family): DTC
- SMN1 (survival of motor neuron 1, telomeric): DTC
- NPC1 (NPC intracellular cholesterol transporter 1): DTC
- SMN2 (survival of motor neuron 2, centromeric): DTC
- ATAD5 (ATPase family AAA domain containing 5): DTC
